Kinase: TRIB3 (tribbles pseudokinase 3)
Species: Homo sapiens
Database: KEA3, ARCHS4.coexp library
Content: genes co-expressed with the kinase across public RNA-seq samples

Co-expressed genes (300):
AARS1, ACAT2, ACSL3, ACY1, ADRM1, AGT, AHCY, AHSG, AIP, AJUBA, ALG3, AMBP, AP1M2, APOA2, APOC4-APOC2, APOM, AREG, ARF1, ARHGEF16, ARPC1A, ASGR2, ASL, ASNS, ASNSP1, ATF4,
ATP5F1B, AURKAIP1, BAIAP2L1, BRMS1, C1QBP, CARS1, CCDC86, CCT3, CCT6A, CDC42EP1, CDK2AP2, CEBPG, CHAC1, CHCHD2, CHCHD4, CHKA, CKS1B, CLIC1, CLTA, COASY, COCH, COPE, COPG1, CORO1B, COX5A,
CPNE1, CRELD2, CTH, CYC1, DDIT3, DDIT4, DDOST, DDX49, DHCR7, DNAJB11, DOLPP1, DPP3, DTYMK, DUSP14, EBP, ECH1, ECHS1, ECI1, EFNA1, EIF2S2, EIF3I, EIF4EBP1, EIF6, EPHA2, EPRS1,
ERGIC3, ETFA, ETV4, F2, FDPS, FGF19, FGFR4, FTL, FTSJ1, FUCA2, GALE, GANAB, GAPDH, GARS1, GCAT, GCHFR, GDF15, GET4, GHITM, GIPC1, GJB3, GLB1, GLTPD2, GMPPA, GMPPB,
GORASP2, GOT1, GPC3, GRHPR, GSS, GTPBP2, H1-0, HAX1, HERPUD1, HGD, HINT2, HM13, HSD17B10, HSPA5, HSPA9, HYOU1, ID1, IFRD2, ILF2, IPO4, IRAK1, ISL2, ITGA3, ITIH2, ITPA,
ITPR3, JAGN1, KDELR2, KRT17, KRT18, LAMB3, LMAN2, LONP1, LRRC59, LRRC61, LURAP1L, MARS1, MDH2, ME1, MED8, MLF2, MPC2, MRPL11, MRPL12, MRPL37, MRPL55, MRPS26, MRPS34, MRPS35, MTFP1,
MTHFD2, MTX1, MVD, MYDGF, NANS, NDUFS8, NDUFV1, NEU1, NME1, NME2, NOB1, NR0B2, NR1H4, NUDC, OXSM, P4HB, PCK2, PCSK9, PCYT2, PDIA3, PDIA4, PDIA6, PES1P1, PHB1, PHB2,
PHGDH, PHPT1, PIR, PKP3, PLIN2, PLOD3, POLD2, POLDIP2, POLR2C, POP7, PPIB, PPP1CA, PPP1R14B, PPP1R2P10, PPP4C, PQBP1, PRDX4, PREB, PRELID1, PRMT5, PSAT1, PSMA7, PSMB2, PSMB3, PSMC2,
PSMD14, PSMD2, PSMD4, PSMD8, PSPH, PSPHP1, PUSL1, PVR, PYCR1, RAC1, RANBP1, RBCK1, RBM3, RBP4, RCE1, REEP4, RHOD, RPL15, RPL8, RPN1, RPN2, RPS5, RPUSD3, RRP9, RUVBL2,
S100P, SACK1H, SARS1, SCAMP3, SCFD1, SDF2L1, SDHB, SEC13, SEC23B, SEC61A1, SELENOM, SELENOS, SEPHS2, SHMT2, SLC1A5, SLC25A1, SLC25A10, SLC29A2, SLC35A2, SLC35B1, SLC39A1, SLC39A7, SLC3A2, SLC43A1, SLC4A2,
SLC51B, SLC52A2, SLC6A9, SLC7A1, SLC7A5, SMLR1, SND1, SNRPB, SOAT2, SPR, SQSTM1, SRM, SRSF9, SSR2, STBD1, STC2, STOML2, SURF4, TARS1, TCEA1, TES, TF, TFG, THOC3, TIMM17B,
TM4SF5, TMED2, TMED9, TMEM147, TMEM150A, TMEM39A, TMEM9, TMX2, TNFRSF10B, TNFRSF12A, TPD52L2, TUBG1, TUFM, UGDH, UQCRC1, VARS1, VTN, WDR18, XBP1, XPOT, XYLB, YARS1, YDJC, YIF1A, ZFAND2A
